# NOTCH -> RBPJ/HES/HEY Signaling

Organism: Homo sapiens
Source: Enrichr library Elsevier Pathway Collection
Set type: genes taking part in a curated pathway
Resource: http://www.transgene.ru/disease-pathways/

Genes (16):
- HES1 (hes family bHLH transcription factor 1)
- NUMB (NUMB endocytic adaptor protein)
- DVL1 (dishevelled segment polarity protein 1)
- HDAC1 (histone deacetylase 1)
- MAML1 (mastermind like transcriptional coactivator 1)
- CTBP1 (C-terminal binding protein 1)
- CIRSR (corepressor of RBPJ and splicing regulator)
- ADAM17 (ADAM metallopeptidase domain 17)
- MFNG (MFNG O-fucosylpeptide 3-beta-N-acetylglucosaminyltransferase)
- RFNG (RFNG O-fucosylpeptide 3-beta-N-acetylglucosaminyltransferase)
- DLL1 (delta like canonical Notch ligand 1)
- NCOR2 (nuclear receptor corepressor 2)
- JAG1 (jagged canonical Notch ligand 1)
- LFNG (LFNG O-fucosylpeptide 3-beta-N-acetylglucosaminyltransferase)
- HEY1 (hes related family bHLH transcription factor with YRPW motif 1)
- RBPJ (recombination signal binding protein for immunoglobulin kappa J region)
